# Zbtb33 (zinc finger and BTB domain containing 33)

Organism: Mus musculus
Source: TFLink, small-scale evidence

Targets (6):
- Bcl6 (B cell leukemia/lymphoma 6): inferred by curator [TRRUST]; PMID 29087512, 24269670
- Ctnnb1 (catenin beta 1): inferred by curator [TRRUST]; PMID 20303951, 29087512
- Mmp7 (matrix metallopeptidase 7): inferred by curator [TRRUST]; PMID 15564377, 29087512, 15817151
- Rapsn (receptor-associated protein of the synapse): inferred by curator [TRRUST]; PMID 15282317, 15564377, 29087512
- Wnt11 (WNT family member 11): inferred by curator [TRRUST]; PMID 15564377, 29087512
- Zbtb35 (zinc finger and BTB domain containing 35): inferred by curator [TRRUST]; PMID 20303951, 29087512
